ornithine decarboxylase inhibitor activity
Macaca mulatta, Gene Ontology annotations

Binds to and stops, prevents or reduces the activity of ornithine decarboxylase.

Identifier: GO:0008073
Parent terms: is a enzyme inhibitor activity; is a ornithine decarboxylase regulator activity
Aspect: molecular function
Evidence codes: IBA biological aspect of ancestor; IEA electronic annotation

Genes annotated directly (3):
- OAZ3 (ornithine decarboxylase antizyme 3): enables, IBA; IEA
- OAZ1 (ornithine decarboxylase antizyme 1): enables, IBA; IEA
- OAZ2 (ornithine decarboxylase antizyme 2): enables, IBA; IEA
